Organism: Mus musculus
Source: MSigDB 2026.2.Mm, GO biological process

Members (28):
- Erbin (Erbb2 interacting protein)
- Hspa1a (heat shock protein family A (Hsp70) member 1A)
- Hspa1b (heat shock protein family A (Hsp70) member 1B)
- Igtp (interferon gamma induced GTPase)
- Inava (innate immunity activator)
- Irf5 (interferon regulatory factor 5)
- Irgm1 (immunity-related GTPase family M member 1)
- Irgm2 (immunity-related GTPase family M member 2)
- Lacc1 (laccase domain containing 1)
- Nagk (N-acetylglucosamine kinase)
- Nfkbia (nuclear factor of kappa light polypeptide gene enhancer in B cells inhibitor, alpha)
- Nod1 (nucleotide-binding oligomerization domain containing 1)
- Nod2 (nucleotide-binding oligomerization domain containing 2)
- Otulin (OTU deubiquitinase with linear linkage specificity)
- Peli3 (pellino 3)
- Ptpn22 (protein tyrosine phosphatase, non-receptor type 22 (lymphoid))
- Rela (Rela proto-oncogene, NFKB subunit)
- Ripk2 (receptor (TNFRSF)-interacting serine-threonine kinase 2)
- Rnf34 (ring finger protein 34)
- Slc15a2 (solute carrier family 15 (H+/peptide transporter), member 2)
- Slc15a3 (solute carrier family 15, member 3)
- Slc15a4 (solute carrier family 15, member 4)
- Slc46a2 (solute carrier family 46, member 2)
- Tlr4 (toll-like receptor 4)
- Tnfaip3 (tumor necrosis factor, alpha-induced protein 3)
- Xiap (X-linked inhibitor of apoptosis)
- Zdhhc5 (zinc finger, DHHC domain containing 5)
- Znrf4 (zinc and ring finger 4)

Gene list: GOBP_NUCLEOTIDE_BINDING_DOMAIN_LEUCINE_RICH_REPEAT_CONTAINING_RECEPTOR_SIGNALING_PATHWAY
nucleotide-binding domain, leucine rich repeat containing receptor signaling pathway
Exact source: GO:0035872
